Compound: C[Nle-Val-D-Nal(2')-Arg-Trp-Glu]-NH2
Species: Homo sapiens
Database: Probes & Drugs

Targets (4):
- MC1R (melanocortin 1 receptor): cellular pActivity 5.4
- MC3R (melanocortin 3 receptor): cellular pActivity 8.59
- MC4R (melanocortin 4 receptor): cellular pActivity 7.28
- MC5R (melanocortin 5 receptor): cellular pActivity 8.68
